Organism: Homo sapiens
Source: CellMarker 2.0
Tissue: Caudal forebrain
Condition: normal

Marker genes (1):
- OTX2 (orthodenticle homeobox 2): experiment (PMID 30799279)

Cell type: Caudal forebrain cell, Caudal forebrain
Papers: hESC-Derived Thalamic Organoids Form Reciprocal Projections When Fused with Cortical Organoids. Cell stem cell 2019 (PMID 30799279)
